Organism: Homo sapiens
Source: ChEA3 tissue library, other lower GI
Content: genes co-expressed with the factor in samples of this tissue

Co-expressed genes (300):
RP11-530N7.2, ABC7-42418200C9.1, KATNBL1P2, AC015922.5, BCLAF1P2, OOSP2, RP11-340I6.5, ZSCAN5C, OR7K1P, GS1-388B5.3, MRGPRX4, AC111200.7, OR7E109P, B3GNT2P1, RP11-329N22.2, LRIT2, RP11-21C4.5, SGO1P2, PPIAL4D, NACAP5, RP11-467L19.11, AC009506.2, RP11-296O14.1, TRBV18, TAS2R38,
C1QL4, MTND6P3, RP11-763B22.11, ELOBP4, NDUFS5P1, CT62, RP11-173A8.2, RP11-253I19.4, RP11-54I5.1, PKMP1, RP1-138B7.4, ZCWPW2, HMGB2P1, IGSF21, RPGRIP1, GRAMD4P3, RP11-325P15.1, HNRNPA3P6, WDR88, PRDX2P1, UBQLN4P1, THRSP, RP13-122B23.9, AC013268.3, CTC-325H20.7,
TMEM212, AIPL1, AC011513.3, OR7E100P, KRT8P40, FBXW12, UPK3BP1, SRP19, AC005752.10, KRABD4, RPL7P6, RBMX2P1, EID2B, DMRTC2, TPRX1, RP11-274J2.1, GARIN1B, NPHP3-ACAD11, AC016772.4, AC008132.14, KRT18P65, NPM1P39, RP11-30P6.1, ZNF619, HMGN1P24,
BTBD10P2, BEND2, SLED1, CTD-2542C24.2, ALMS1P1, RP11-793H13.12, RP3-499B10.3, HMGB1P31, RP6-218J18.2, GPR82, CD40LG, DMBX1, JAKMIP1, GPR83, RP11-454L9.2, PPP3CA, RHD, PIGCP1, OR8B5P, IGFL2, TLCD5, HSPA8P16, CCDC116, GABRG2, SLC26A9,
CTC-543D15.1, HACD1, CNEP1R1, CATSPERE, CTC-232P5.4, AC073464.11, ATP6AP1L, GUSBP5, PSMC6, ANKRD20A1, RFESD, SREK1, SPPL2A, HEATR3, CROCCP3, MSS51, MTND4P12, PDHX, ASTL, TLCD3B, HNRNPCP1, RAB2B, ATF7IP2, METTL2A, ZNG1B,
KRT71, SERAC1, GPRASP3, LDHAL6A, CCL16, WDR76, MIR9-1HG, TCEANC, HNRNPA1P4, AC073109.2, CCDC28A-AS1, NXPE3, PUS7, ZNF549, KCNMB3, RP11-708L7.9, STYX, NALCN, KBTBD7, MT-ATP8, ZNF322P1, SRSF11, RP1-190J20.2, DCD, FTO,
RWDD2A, FASLG, RP3-418A9.3, ZNF285, GTF2IP23, CWC22, RP11-266L9.3, ERLEC1P1, MTATP6P26, MACO1, LYPD5, RBM25, CLVS1, ZNF732, FGF8, GMFB, RP5-966M1.5, DNAJC25, RP11-346E8.1, EBAG9, DDX59, MTND5P27, RP13-210D15.8, BRMS1L, CTD-2062F14.2,
ARID4B, LRRC34, RP11-295P9.2, RPL31P52, C5orf24, RP11-255H23.5, SPINK7, SEPTIN14, ZNF713, YWHAEP7, RP11-586E1.1, MTCO2P16, RP11-299J3.6, ZNF665, TAF13, MSTN, RBMXL1, ST8SIA5, CTD-2206N4.4, RP11-213G2.3, RP11-478C6.6, KB-67B5.12, AMMECR1, CTD-2542C24.14, XPA,
PRPF40A, MATN3, CHRNA6, TCEA1P4, RAB39A, SPATA2P1, RP11-295H24.3, XIAP, RP11-242D8.2, GS1-124K5.7, RP1-7G5.5, RP3-408N23.4, AC005776.1, ZNF432, LUC7L3, GAPDHP54, SMIM17, LANCL3, METTL16, RP4-785G19.2, ZNF723, ERCC4, GOLGA8J, ZNF197, TACR3,
RPL7P41, RP11-458F8.1, AC015922.7, RBMS2P1, SUPV3L1, CTD-2623N2.3, FMO3, BNIP3P20, RP11-506B6.7, PPP1R8P1, BNIP3P16, FCHO2, RP11-611L7.2, IGHVII-20-3, KCNT1, ZNF260, RP11-228M15.1, CH17-260O16.1, RP11-258C19.4, SCOCP1, EIF1AX, RP11-606M12.1, RP11-562I5.1, RSL24D1P11, RPL7AP71,
ZNF404, ATP13A5, RP11-326C3.16, RAD23B, RP11-562I5.2, AC022153.1, HNRNPA3P12, ARK2N, RP11-814E24.3, VN1R42P, AC008914.1, PAWR, MINDY2, JRKL, RBM14-RBM4, ZNF605, SNTG1, GAD2, BNIP3P17, ZNF813, MTND5P28, AC026369.1, ZNF501, ZNF726, HTR1F,
ZNF326, TRIM60P17, OSTCP1, COX6CP1, GPLD1, RP11-724O16.1, POLR2KP1, BRCC3, RP11-517P14.7, RP11-568K15.2, EXOSC8, ZNF566, ERI1, DYNC2LI1, RP11-349G13.3, ANKRD45, SEPTIN14P4, RAX2, RP2, YWHAE, CYP27C1, HSP90AA1, MYEF2, ZMYM6, ACBD3

Transcription factor: SALL3 (spalt like transcription factor 3)
